GO term: polar body extrusion after meiotic divisions
Species: Xenopus tropicalis
Database: Gene Ontology annotations
Description: The cell cycle process in which two small cells are generated, as byproducts destined to degenerate, as a result of the first and second meiotic divisions of a primary oocyte during its development to a mature ovum. One polar body is formed in the first division of meiosis and the other in the second division; at each division, the cytoplasm divides unequally, so that the polar body is of much smaller size than the developing oocyte. At the second division in which a polar body is formed, the polar body and the developing oocyte each contain a haploid set of chromosomes.
Identifier: GO:0040038
Parent terms: is a meiotic cytokinesis; part of female meiotic nuclear division
Aspect: biological process
Evidence codes: IBA biological aspect of ancestor

Genes annotated directly: involved in, IBA (4):
LOC100485551, mtrr, spire1, spire2
